Structure: VB3
Species: Caenorhabditis elegans
Database: WormBase anatomy annotations
Description: Ventral cord motor neuron, innervates ventral body muscles
Identifier: WBbt:0004639
Parent terms: is a ventral cord neuron; is a VB neuron

Genes expressed here (21):
- ace-2 (Carboxylic ester hydrolase): WBPaper00049020
- acr-2 (Acetylcholine receptor subunit beta-type acr-2): WBPaper00060815 | enriched, WBPaper00065841
- acr-5 (Acetylcholine receptor subunit alpha-type acr-5): WBPaper00060815
- bnc-1 (Basonuclin zinc finger protein homolog): WBPaper00051453 | enriched, WBPaper00061651; WBPaper00065841
- ceh-12 (Homeobox domain-containing protein;Homeobox protein ceh-12): WBPaper00029115; WBPaper00060123 | enriched, WBPaper00061651; WBPaper00065841
- ceh-13 (Homeobox protein ceh-13): WBPaper00060123 | enriched, WBPaper00065841; WBPaper00066550
- cfi-1 (AT-rich interactive domain-containing protein cfi-1): WBPaper00051453
- cho-1 (High-affinity choline transporter 1): WBPaper00049020 | enriched, WBPaper00065841
- dbl-1 (Protein dbl-1): WBPaper00003401 | enriched, WBPaper00065841
- del-1 (Amiloride-sensitive sodium channel subunit alpha;Degenerin del-1): WBPaper00051453 | enriched, WBPaper00065841
- exc-7 (RRM domain-containing protein): WBPaper00003609; WBPaper00058767 | enriched, WBPaper00061651
- flp-3 (TPLGTMRF-amide): WBPaper00060815
- hil-3 (Histone H1.3): enriched, WBPaper00061651; WBPaper00066550
- lin-39 (Homeobox protein lin-39): WBPaper00059042 | enriched, WBPaper00065841
- lin-41 (Protein lin-41): WBPaper00061922
- mab-5 (Homeobox protein mab-5): WBPaper00060123 | enriched, WBPaper00065841
- mec-12 (Detyrosinated tubulin alpha-3 chain): enriched, WBPaper00061651; WBPaper00066550
- pag-3 (Zinc finger protein GFI1 homolog pag-3): WBPaper00002800; WBPaper00005229
- unc-17 (Vesicular acetylcholine transporter unc-17): WBPaper00049020 | enriched, WBPaper00061651; WBPaper00065841
- unc-6 (Netrin unc-6): WBPaper00002378 | enriched, WBPaper00065841
- unc-62 (Homeobox protein unc-62): WBPaper00060123 | enriched, WBPaper00065841

Genes expressed here: WBPaper00060123 (18):
- ceh-21 (Homeobox protein ceh-21)
- ceh-30 (Homeobox protein ceh-30)
- ceh-44 (Homeobox protein cut-like ceh-44)
- ceh-48 (One cut domain family member)
- vab-3 (Paired box protein 6 homolog)
- nsy-7 (Transcription factor nsy-7)
- ceh-88 (Homeobox domain-containing protein)
- ceh-38 (Homeobox protein ceh-38;One cut domain family member)
- ceh-100 (Homeobox domain-containing protein)
- ceh-39 (Homeobox protein ceh-39)
- zfh-2 (Zinc Finger and Homeobox;Zinc finger homeobox protein 4;Zinc finger protein)
- ceh-74 (Homeobox domain-containing protein)
- ceh-82 (Homeobox domain-containing protein)
- ceh-18 (Homeobox protein ceh-18;POU domain protein)
- ceh-20 (Homeobox protein ceh-20)
- ceh-41 (Homeobox domain-containing protein)
- ceh-58 (Homeobox domain-containing protein)
- ceh-89 (Homeodomain-only protein)

Genes expressed here: enriched, WBPaper00061651 (133):
- aip-1 (AN1-type domain-containing protein)
- aldo-1 (Fructose-bisphosphate aldolase 1)
- aqp-7 (Aquaporin-9)
- azin-1 (AntiZyme INhibitor;Antizyme inhibitor 1;BRCA1)
- C05C12.6 (uncharacterized protein)
- C24A3.2 (Neuropeptide-like peptide 36)
- C30E1.9 (ncRNA)
- C35B1.2 (Mediator complex subunit 15;SWIM-type domain-containing protein;UBX domain-containing protein)
- C37C3.2 (Eukaryotic translation initiation factor 5)
- C53C7.5 (pseudo)
- ccb-1 (Guanylate kinase/L-type calcium channel beta subunit domain-containing protein)
- cdka-1 (Cyclin-dependent kinase 5 activator 1)
- cebp-1 (CCAAT/enhancer-binding protein homolog 1)
- cgp-1 (GTP-binding protein cgp-1;GTP_EFTU_D3 domain-containing protein)
- chdp-1 (Calponin homology domain-containing protein)
- cka-2 (Choline kinase A2)
- clip-1 (CAP-Gly domain-containing linker protein 1 homolog)
- cpx-1 (Putative complexin-1)
- crt-1 (Calreticulin)
- dap-1 (mammalian cell Death Associated Protein related)
- dars-1 (Aspartate--tRNA ligase, cytoplasmic)
- DH11.5 (C2 domain-containing protein)
- dhs-17 (Retinol dehydrogenase 14)
- dnj-13 (DnaJ homolog subfamily B member 13)
- drap-1 (Transcription factor CBF/NF-Y/archaeal histone domain-containing protein)
- eat-6 (Sodium/potassium-transporting ATPase subunit alpha)
- eef-1A.2 (Elongation factor 1-alpha)
- enol-1 (Enolase)
- F17C11.11 (uncharacterized protein)
- F26H9.5 (putative phosphoserine aminotransferase)
- F35A5.8 (BAR domain-containing protein;SH3 domain-containing GRB2-like protein B1)
- F38B6.17 (ncRNA)
- F38B6.2 (uncharacterized protein)
- F40A3.4 (Envelope glycoprotein N)
- F41B4.3 (Proteobacterial sortase system OmpA family protein)
- F43C9.2 (Calmodulin;EF-hand domain-containing protein)
- F45E1.1 (KfrA_N domain-containing protein)
- F53C3.4 (CX domain-containing protein)
- F53C3.6 (CX domain-containing protein)
- F55C12.4 (uncharacterized protein)
- F58B3.6 (Interferon-related developmental regulator N-terminal domain-containing protein)
- fat-1 (Omega-3 fatty acid desaturase fat-1)
- frm-1 (Moesin/ezrin/radixin homolog 1)
- ftt-2 (14-3-3 domain-containing protein;14-3-3-like protein 2)
- gpc-2 (G protein gamma domain-containing protein)
- gpd-2 (Glyceraldehyde-3-phosphate dehydrogenase 2)
- gpr-158 (G-protein coupled receptors family 3 profile domain-containing protein)
- hil-2 (Histone H1.2)
- his-24 (Histone 24)
- his-72 (Histone H3.3 type 2)
- hmg-1.1 (HMG box domain-containing protein)
- hsp-1 (Heat shock protein hsp-1)
- hsp-110 (Heat shock protein 110)
- hsp-16.11 (Heat shock protein Hsp-16.1/Hsp-16.11)
- hsp-16.2 (Heat shock protein hsp-16.2;SHSP domain-containing protein)
- hsp-16.41 (Heat shock protein Hsp-16.41)
- hsp-3 (Heat shock 70 kDa protein C)
- hsp-4 (Endoplasmic reticulum chaperone BiP homolog;Heat shock 70 kDa protein D)
- hsp-90 (Heat shock protein 90)
- hxk-1 (Phosphotransferase)
- ipgm-1 (2,3-bisphosphoglycerate-independent phosphoglycerate mutase)
- K09F6.13 (Nuclear receptor domain-containing protein)
- kpc-1 (Furin-like protease kpc-1)
- ldh-1 (L-lactate dehydrogenase)
- lec-3 (32 kDa beta-galactoside-binding lectin lec-3;Galectin;gaLECtin)
- lep-5 (ncRNA)
- let-70 (Ubiquitin-conjugating enzyme E2 2)
- lgg-1 (Protein lgg-1)
- lin-15A (Protein lin-15A)
- lin-15B (Protein lin-15B)
- linc-7 (ncRNA)
- M04F3.4 (EF-hand domain-containing protein)
- mbf-1 (HTH cro/C1-type domain-containing protein)
- mdh-1 (Malate dehydrogenase, cytoplasmic)
- mdt-26 (TFIIS N-terminal domain-containing protein)
- mfsd-6 (Major facilitator superfamily associated domain-containing protein)
- MTCE.7
- mvk-1 (GHMP kinase C-terminal domain-containing protein)
- ND6 (NADH dehydrogenase subunit 6)
- nra-1 (Nicotinic receptor-associated protein 1)
- nrx-1 (Neurexin-3-beta)
- oaz-1 (Ornithine decarboxylase antizyme)
- pab-2 (Polyadenylate-binding protein)
- pan-1 (P-granule-associated novel protein 1)
- par-5 (14-3-3 domain-containing protein;14-3-3-like protein 1)
- pck-1 (Phosphoenolpyruvate carboxykinase)
- pdi-3 (Protein disulfide-isomerase)
- pdi-6 (Protein disulfide-isomerase A6 homolog)
- pfk-1.1 (ATP-dependent 6-phosphofructokinase 1)
- pgk-1 (putative phosphoglycerate kinase)
- pygl-1 (Alpha-1,4 glucan phosphorylase)
- R107.5 (uncharacterized protein)
- rab-3 (Ras-related protein Rab-3)
- ran-1 (GTP-binding nuclear protein ran-1)
- ric-4 (Synaptosomal-associated protein)
- rilp-1 (RILP-like protein 1)
- rop-1 (RNA-binding protein RO60)
- rplp-0 (Large ribosomal subunit protein uL10)
- scp-1 (Sterol regulatory element-binding protein cleavage-activating protein;WD_REPEATS_REGION domain-containing protein)
- slfl-5 (Tr-type G domain-containing protein)
- snap-1 (Alpha-soluble NSF attachment protein;C2H2-type domain-containing protein)
- snb-1 (Synaptobrevin-1)
- snt-1 (C2 domain-containing protein;Synaptotagmin-1)
- soem-1 (Protein soem-1)
- spc-1 (Spectrin alpha chain)
- ssb-1 (Lupus La protein)
- T01C1.4 (Ovule protein)
- tba-2 (Tubulin alpha-2 chain)
- tbb-2 (Tubulin beta-2 chain)
- tent-5 (polynucleotide adenylyltransferase)
- tos-1 (Target Of Splicing)
- tpi-1 (Triosephosphate isomerase)
- ttll-12 (Tubulin--tyrosine ligase-like protein 12)
- txt-13 (transcellular chaperone signaling (x)cross tissue)
- ubq-1 (Ubiquitin-related)
- ubql-1 (Ubiquilin)
- unc-1 (Band 7 domain-containing protein;Protein unc-1)
- unc-108 (Ras-related protein Rab-2)
- unc-116 (Kinesin heavy chain)
- unc-13 (Phorbol ester/diacylglycerol-binding protein unc-13;Protein kinase C)
- unc-44 (AO66 ankyrin;Ankyrin-2;Trans-sialidase;UNC-44;ZU5 domain-containing protein)
- unc-69 (Short coiled-coil protein;Short coiled-coil protein homolog)
- unc-76 (MitMem_reg domain-containing protein;UNC-76)
- unc-80 (Protein unc-80)
- vps-60 (Charged multivesicular body protein 5)
- W02C12.2 (CX3C2 protein;Proteolipid protein 2)
- W05H12.1 (Activin_recp domain-containing protein)
- xbp-1 (X-box-binding protein 1)
- Y43F8B.2 (GSKIP domain-containing protein)
- Y53F4B.14 (Protein PET100 homolog, mitochondrial;TPX2 domain-containing protein)
- Y55B1BR.6 (Ovule protein)
- zip-2 (Transcription factor zip-2)
- ZK287.1 (CRC domain-containing protein)

Genes expressed here: enriched, WBPaper00061651; WBPaper00065841 (53):
Y119C1B.3, K07C11.7, gem-4, asic-1, zyx-1, unc-41, oig-5, C01C4.3, jnk-1, dmsr-2, glb-22, sod-4, VM106R.1, F08G5.3, madd-4, nlp-9, vnut-1, F14B4.1, nlp-71, nlp-58, acly-1, nanp-1, cle-1, C13A2.12, mec-1,
nssp-78, F08D12.12, hsp-70, twk-30, Y53F4B.51, ZK622.5, T19C3.3, lgc-31, gar-2, hex-1, nssp-21, mihp-1, ZC155.2, K09F6.10, flp-9, twk-46, blos-2, flp-18, nlp-21, F54E4.4, nlp-15, twk-43, twk-29, F47D12.3, twk-48,
K09F6.9, T28D6.5, nssp-12

Genes expressed here: enriched, WBPaper00061651; WBPaper00065841; WBPaper00066550 (7):
- zig-8 (Zwei Ig domain protein zig-8)
- twk-49 (Potassium channel domain-containing protein)
- flp-11 (SPLDEEDFAPESPLQ-amide)
- F22B5.4 (Mitochondrial cytochrome c oxidase subunit VIa)
- nep-21 (Neprilysin-2;Neprilysin-21)
- tsp-7 (Tetraspanin)
- F52A8.3 (uncharacterized protein)

Genes expressed here: enriched, WBPaper00065841 (175):
sfrp-1, rsa-2, F08F3.1, cdh-1, pqn-52, acr-14, linc-136, gnrr-4, syg-2, F33D11.16, C18B2.2, npr-5, npr-37, T25B9.3, bar-1, lact-5, cest-19, C15F1.2, lgc-38, cpg-7, T10C6.7, F46A8.11, acs-24, npr-43, Y92H12BL.4,
fbxb-69, glb-30, Y37F4.1, K09F6.6, ugt-65, lron-5, lgc-37, col-130, hot-8, hhat-1, ZK673.11, Y18H1A.18, unc-77, F08G5.19, hlh-32, frpr-19, Y73E7A.3, cutl-19, tlp-1, gtnt-3, gnrr-1, tmc-1, rabr-4, cpd-2, C44H4.6,
hot-6, mig-1, Y105E8A.1, C45G9.8, Y46D2A.1, F10C2.3, F16C3.1, M03E7.1, trhr-1, Y46D2A.6, talp-3, acox-1.5, fbxb-67, hpo-30, F21D12.3, rgs-4, hot-2, trp-1, flp-16, unc-75, lgc-36, T23G4.2, vab-7, arrd-26, asp-9,
K09F6.15, vab-23, pkg-2, twk-35, agr-1, ncam-1, twk-40, C26G2.2, lgc-4, acr-24, F55C5.6, C54G7.1, T10C6.16, mctp-1, gpdh-1, gab-1, ccb-2, twk-39, twk-7, glb-18, C47E8.3, C45G9.15, cyts-1, C26D10.6, marc-5,
H14E04.2, cut-3, ckr-2, dop-5, acs-20, R07D5.2, twk-2, nlp-59, acs-2, rhgf-1, mom-5, Y53F4B.12, cutl-23, F29B9.12, tag-89, nlp-14, nssp-20, F11C1.4, lgc-35, F53F8.6, T08G5.13, K01A11.8, arrd-6, iglr-1, acc-4,
F43G6.4, sto-6, Y32F6A.4, linc-35, ztf-26, unc-49, F23C8.13, F59A7.14, acr-19, B0563.18, cha-1, mec-9, selt-1.2, K01A11.1, frpr-5, pry-1, ZK1067.4, rfl-1, rrc-1, ZK54.3, tag-180, ttr-52, lin-2, nlp-13, T13H5.1,
hecw-1, unc-3, C24H12.2, twk-13, unc-4, gopc-1, flp-32, zag-1, ndnf-1, dop-3, K09E4.4, nssp-11, H43I07.4, glb-7, mgl-3, F02A9.1, smd-1, R10E11.5, K08D9.4, unc-52, ckr-1, kvs-1, Y72A10A.1, F59A6.2, Y76B12C.9

Genes expressed here: enriched, WBPaper00065841; WBPaper00066550 (4):
- F21D5.9 (C2H2-type domain-containing protein)
- T05C1.2 (Protease III)
- K03H6.5 (G-protein coupled receptors family 1 profile domain-containing protein)
- F22F1.2 (non-specific serine/threonine protein kinase)

Genes expressed here: enriched, WBPaper00066550 (15):
T28B8.1 C47E12.12 tres-1 ham-1 T07C4.12 nssp-58 F25F8.1 pezo-1 idpp-4 pat-9 C18A11.1 D2007.2 spi-4 pgph-2 F26E4.3
